microRNA set: GPX1
Species: Homo sapiens
Database: miEAA, NPInter mature

microRNAs (8):
hsa-miR-1202 hsa-miR-214-3p hsa-miR-3158-3p hsa-miR-376a-3p hsa-miR-376b-3p hsa-miR-433-3p hsa-miR-517-5p hsa-miR-761
